# Radial glial cell, Eye

Organism: Mus musculus
Source: CellMarker 2.0
Tissue: Eye
Condition: normal

Marker genes (2):
- Ccnb1 (cyclin B1): review (PMID 34487375)
- Ube2c (ubiquitin-conjugating enzyme E2C): review (PMID 34487375)

Cell Ontology: CL:0000681
Papers: Single-cell transcriptomics of suprachiasmatic nuclei reveal a Prokineticin-driven circadian network. The EMBO journal 2021 (PMID 34487375)
